Organism: Mus musculus
Source: Alliance of Genome Resources curated wild-type expression
Aspect: anatomical structure

Genes expressed here (3):
- Acta2: (TS28, immunohistochemistry) PMID:21624358
- Axin2 (axin 2): (TS28, RNA in situ)
- Wnt5a (WNT family member 5A): (TS28, RNA in situ)

Structure: smooth muscle of anterior prostate
Identifier: EMAPA:29804
Parent terms: is a prostate gland smooth muscle; part of anterior prostatic interstitium
